Organism: Mus musculus (genes given as human orthologs)
Source: Harmonizome dataset Allen Brain Atlas Adult Mouse Brain Tissue Gene Expression Profiles
Set type: tissue
Association: gene-tissue associations by differential expression of gene across tissues
Measurement: gene expression by in situ hybridization

High expression (389):
RNF41, ARHGAP6, AUNIP, IFIT2, IL17F, ADCYAP1, DPH2, FOXB1, BRCA1, LRCH1, CNR2, C1orf146, ABCA6, RBL1, NUP155, ANKS6, LRRC72, ADAMTS2, FAM161B, CALCRL, SLC12A4, DNAH7, PPEF2, ISL2, OC90,
SLC26A1, TMPRSS11A, SMAD2, HIF1A, UGT1A4, GZMK, CNTN5, TSLIG2, DNAJC16, MME, HPX, CEP15, FAH, GPATCH2, AADAT, LGALS3, MYOZ1, C2orf80, SOX11, FGF4, PLAAT1, NOX4, MEOX1, AIDA, C2,
POU2F2, PITX2, ASB9, MYNN, PAM, FGF21, CBY3, DENND2B, LRIT2, FBP2, DENND4B, MTHFD2L, COL4A1, FASTKD4, WDR6, RAD51B, BAG2, ACTL7B, CDK20, MSRB2, MYH7, EBF3, CACNA2D1, CD44, GHRHR,
SLC5A12, NCAM1, CWC25, SRFBP1, IL6R, RPS23, CENPM, ACRV1, IPO9, SEMA4A, TMEM145, IL7R, PEX11G, MRGPRE, CPXM2, PITHD1, GRM2, RNF135, TGFBR1, PLA2G12A, CDHR2, BSX, FGFR3, PLA2R1, PYY,
B4GALT4, ADM, SGCZ, CHRM5, TEDDM1, CCSER1, OR6S1, MYBPC2, INAVA, PIK3R4, PKP3, PLXDC2, CREBZF, KREMEN2, JPH2, BDNF, VPS51, KPNA7, PRSS50, GGNBP2, MACROH2A1, SRMS, LEPR, TRIM71, CEP41,
TMPRSS6, FOXA1, CALCR, NOTO, LARS2, DCN, APOF, GRM6, PTGR2, RPL37A, NIM1K, PI15, AFM, RPL37, APEX2, EFCAB5, MYCBPAP, CISH, TRAF3IP2, PCBD1, ERBB4, NKTR, IGF2, NTM, NRP1,
PFDN5, PLAGL1, C1orf50, D2HGDH, SPMAP1, H2AZ2, NXPH1, TDRD7, G6PC1, SDC2, SMPD2, IDO2, ITLN1, IL22RA1, ZNF462, RYR3, PRKAA2, AATF, GALNS, SLC5A2, SHISA2, RPL12, NKG7, C2orf68, HDAC11,
PSMG2, PLSCR1, DGKA, RPS27L, GEMIN4, GTF3C2, FKBP6, CLCC1, F8, YDJC, CFAP58, GSPT2, BRINP3, ZNF410, CMKLR2, CDK18, CTXN2, C4orf33, NECAP2, INTS3, KRABD3, ODF4, CHRDL1, WIF1, TAC1,
DDX55, HOXB6, CSMD3, AMY2B, MBD6, HINT2, KIAA1328, SLC17A6, MOGAT2, AMDHD2, CD180, SLC16A10, CARTPT, ARHGAP27, ITM2A, EIF4EBP1, RPN2, FGB, EXOC6, IFNLR1, DTX2, COL4A2, SCG2, BANF2, CD300E,
RFX7, CLDN7, TTC4, PLOD2, BEX4, USP29, CAPN9, WDR55, SCN7A, GPR174, MAPKAPK3, NFIL3, MUC13, ZNF658, PDILT, PPP1R14C, GPLD1, ANGPT1, LRIT1, RIC1, EML6, DCAF11, NRSN1, DUSP13B, TMEM79,
RFC4, SCAMP4, COL6A6, MICU2, SPACA7, ST8SIA3, DCPH1, CCDC82, IL1RAPL1, ME2, HDC, MST1, KATNA1, GPR35, HGD, ADGB, NUPR1, TMEM184B, SNCAIP, SLC5A9, NOM1, NCAM2, BSPRY, FBXO43, RNASE4,
COL19A1, RNF128, ETNPPL, PPM1N, AKAP8L, EPB41L4A, CCL22, RBM14, YTHDF2, SLAMF1, SKIDA1, SEMA4G, ZMYND19, TKT, PRKACB, PCDH17, CLSTN2, NHLH2, SGSM1, NMRAL1, FAM76B, MCFD2, FGF3, GAST, CYP2E1,
SLC25A38, DUSP11, C3, EFR3B, CRIP3, TSPAN3, CLNK, CD86, DPEP2, PER3, NTSR1, OR52D1, SELP, RHOC, HP1BP3, RSPH3, GTF2I, DNER, AQP7, ACIN1, NSG2, PROM2, PARVG, NRP2, MEIOC,
HEMGN, TM2D3, GPS1, PDIA5, TMEM94, MTX2, SPATA4, ANKRD23, FGF20, MEPCE, GDPGP1, ITIH3, ANXA9, ABHD8, CST5, GASK1A, KEAP1, PAWR, PARP8, KRCC1, WEE2, OR7C2, YIPF7, ARL10, FAM114A2,
PILRA, NDFIP1, SAMSN1, ALPI, CD320, FZD9, TMEM209, MRPL32, ZC3H8, ABCC9, PGM1, GPM6A, ENPP1, SLC44A4, DAXX, MYLK, BARHL2, PLEKHF2, FIGNL1, GPX3, MCM3, DYNLRB1, USE1, PCDHGC4, KERA,
KMT5B, PAPSS1, ECE2, MAPT, MYCBP2, EYA4, CRYBG2, ZFR, RIMKLB, RAB9A, TMEM183A, ASB4, SCRG1, IQCB1

Low expression (499):
ABHD6, OLFM4, LMNB1, GPBAR1, C16orf46, SLC38A9, PRKD1, PLEKHG4, TRPA1, FOXI2, WDR38, CDK6, FKTN, USP44, RMC1, NEB, NAA30, FOXK1, TSEN54, ALOXE3, ZNF800, OTUD4, STARD3, TEX26, PNPLA5,
NPM3, CIT, RPF1, STK10, RAD51C, YBX2, ISG20L2, ZNF367, GSTK1, CDK5, LRRN4, PAN2, KCTD17, SKP2, POLRMT, KLHDC1, OVOS2P, TRIM72, DSC1, TTLL4, AK7, CFAP53, POLI, LZTS1, RAB33B,
QRICH1, TCEANC2, OR4D5, PTEN, EQTN, NFKBID, GLCCI1, HOXD3, EFR3A, FBXL15, FAM3B, SRARP, ANKRD12, SERTAD2, ANGPTL6, MYF5, ORMDL2, PRSS46P, KLF12, OAS2, H1-2, TNNT2, TEN1, CCDC110, ZNF688,
CD8A, PACSIN3, ZNF770, BCOR, TWIST1, TYW1, TRIM8, MFRP, CD53, ULBP1, GDF10, KLHL40, TMEM41A, NAPA, FBXO47, HFE, HAUS3, CEP76, NEK3, ARL13A, WDR76, UNC13D, H2BC18, C19orf18, GEMIN8,
UBE2W, NLRP4, RAB4B, HDX, PHOSPHO1, STRA6, EIF5B, TDP2, PIGW, LRRIQ3, SSTR4, NDUFB6, CDKN2A, PLAA, TPCN1, TSEN15, NSMCE3, RNF4, TPRG1, NUP210L, SLC15A5, RFT1, LMTK2, TTI2, DPH1,
POLH, FOXH1, MTDH, EIF1AX, RNASEH2B, KRT75, TMEM220, WASF2, EID2, SNIP1, SCRN3, YOD1, RBP2, PDCD2L, YIPF1, UNC50, CD40LG, WDR89, NPAS3, BFSP1, ABO, CCDC87, SVOPL, KLRG1, CIP2A,
KIF9, DUOX1, DUSP5, JAGN1, AK9, RNF181, ROR1, RTP1, AREL1, AKAP14, KRT4, TBC1D30, NIT1, BSN, ATG14, FGD4, DNAI1, ACVR1C, GNG13, DPM1, GTPBP3, NADK2, MMP24, SIGLEC8, IL18RAP,
TAF5L, TOGARAM1, GRIN2A, PKP2, DGKE, GTSF1L, TMEM216, ADRA1A, CLDN18, SACK1A, SPPL2C, DNAJC28, DMRTC2, NPLOC4, ASB12, SPOUT1, FBXW7, C6orf163, CALHM6, LGI1, BAG5, ZNF8, CALN1, ZNHIT2, ZDHHC8,
APBA2, UGT2B7, OR13J1, WDR44, ACSM5, WDFY2, RAD1, LDAF1, PDE10A, DAB2, RASEF, ABCD2, KDM5C, DIMT1, MSH3, RP2, SPRY3, PDCD10, ZNF804A, DHX38, MED16, TRIM10, BARX1, BOLA1, SKIC2,
TRMT44, TRMT61A, FAR2, R3HCC1L, WDR59, DDHD2, MBTPS2, CHM, ABCA4, SLC29A2, KRT35, GORAB, TMED5, SLC16A8, ZFAND1, KLF13, TEDC1, XYLB, NETO2, RECQL4, SMC1A, OSTF1, POU4F2, RUMY1, CABCOCO1,
POLR1E, AZIN2, DNAAF3, PCDHB11, TRAPPC1, OMD, KPNA4, PGP, ZNF775, BCL2L15, ADTRP, SLC26A9, RIOX1, GPATCH1, JPH1, TFEB, TMEM170A, MANEA, PPIG, CRACR2A, SHISA6, EPN3, SEH1L, PABPC1L, MIA3,
CBL, SLC10A3, ASPRV1, NUP85, UFM1, C6orf120, PPM1L, STAR, VGLL3, LOC100652824, NUP62, XAF1, GRIA3, TESC, PAPOLB, VIRMA, IFT140, DDA1, H3C8, SCTR, NIFK, CFAP184, PTPN20, PRADC1, NOX3,
CD70, ZNF296, ZNF474, NKAP, HARS1, GP2, NCBP1, IER5L, ARL11, RB1CC1, PIGB, CFAP45, BMPR1B, TAF1C, RLIG1, KIF11, NQO1, VPS13A, XTBD1, OTUD7B, H2BC7, RAB11B, DIAPH1, SPICE1, SAXO6,
MYO6, SEPTIN2, CCDC191, SORBS1, SMC4, DCST1, GDNF, ABHD17A, SLC36A3, HPS6, ORC6, LZTS2, MED26, OTC, XRCC3, DMXL1, ADGRG7, MEIS2, LOC101928220, GRAMD2A, MCU, DEPDC1B, CYP4A11, ZBTB16, ATP2B2,
MNAT1, CSTA, MRPL52, CSTF1, COL5A1, LOC728763, MSC, TENT4A, JMJD1C, ARL4D, IFT20, POP7, RECQL, CHPF, AMTN, SLIT3, RANBP3, NOP10, DACT1, COX20, BUD13, TAF3, HAL, MAP2K7, POMT1,
GPR20, PRPF39, GID4, PLPPR1, CTBP2, PTBP3, WNK4, ZNF668, OR6K2, PTCD3, MFSD8, CC2D1B, SLC45A4, APEX1, GATAD2A, SEC14L4, NDUFA8, GANC, NPTX1, KAT6A, LMX1A, EIF1AD, KRT76, PDGFB, RNF157,
PLAG1, NEDD1, FBXL18, PEDS1, NUP188, RPS6KA3, CES5A, LMNB2, ENTREP2, CDK8, SNTB2, DDX28, INTS15, KHNYN, ZBTB45, RHBDD3, PARP1, KLB, TNS3, OR10C1, SCYL3, BTBD10, MRPS24, KIAA1549L, CCNA1,
IL5, UROS, TFIP11, TPPP2, CREBBP, LPAR3, FABP2, SLC25A37, LAMP5, DCUN1D3, CNIH4, FITM2, SMIM7, FUT9, PILRB, ADAMTS7, CLEC4M, GAL3ST3, RPS19BP1, KLK8, FRZB, CALU, HOXB5, CFAP70, IFT70B,
ZAR1, CKMT2, NET1, MRPL53, FRS2, STAP1, RMDN3, CPLX1, IFT122, FURIN, TNFRSF13B, POLDIP2, SUPT4H1, POLD3, ELP4, PRRG2, SPACA9, PRKD2, ERO1B, OIT3, SEMA3E, PDP2, TADA1, COPS7B, WDR7,
TENT4B, GAL3ST2, KCNQ3, ASAP2, TXLNG, DIXDC1, INSM1, UBTD1, PRKAG1, FUT1, TBX20, UMODL1, GRK6, ESR2, RASSF3, C3orf18, ZSWIM4, CLMP, COQ8A, EXOC2, GCM1, MRE11, ARHGEF37, LDLRAD4

Gene set: perimammillary part of PHyB
